Organism: Caenorhabditis elegans
Source: WormBase anatomy annotations

Genes expressed here (2):
- mab-5 (Homeobox protein mab-5): WBPaper00001798
- pag-3 (Zinc finger protein GFI1 homolog pag-3): WBPaper00005229

Structure: P7.aa
post-embryonic cell of pedigree P7.aa
Identifier: WBbt:0007261
Parent terms: is a post-embryonic cell
